nuclear steroid receptor activity
Macaca mulatta, Gene Ontology annotations

A nuclear receptor activity regulated by steroid binding and modulating the transcription of specific gene sets transcribed by RNA polymerase II.

Identifier: GO:0003707
Parent terms: is a nuclear receptor activity
Child terms with annotated genes: nuclear glucocorticoid receptor activity (1); nuclear estrogen receptor activity (4)
Aspect: molecular function
Evidence codes: IBA biological aspect of ancestor; IEA electronic annotation

Genes annotated directly (2):
- PAQR7 (progestin and adipoQ receptor family member 7): enables, IBA
- PAQR8 (progestin and adipoQ receptor family member 8): enables, IBA

Genes annotated directly: enables, IEA (17):
RXRG, RXRB, ESR1, NR3C2, RXRA, AR, PPARD, ABHD2, NR2E3, NR3C1, ESR2, ESRRB, OR51E2, PGR, ESRRA, ESRRG, PPARA

Further genes annotated to more specific terms (2):
- GPER1 (G protein-coupled estrogen receptor 1)
- PDE3A (phosphodiesterase 3A)
